Compound: PD232770
Species: Homo sapiens
Database: Probes & Drugs

Targets (13):
- ALDH1A1 (aldehyde dehydrogenase 1 family member A1): biochemical pActivity 4.4
- ALOX12 (arachidonate 12-lipoxygenase, 12S type): biochemical pActivity 4.65
- CYP1A2 (cytochrome P450 family 1 subfamily A member 2): biochemical pActivity 6.15
- CYP2C19 (cytochrome P450 family 2 subfamily C member 19): biochemical pActivity 5.0
- CYP2C9 (cytochrome P450 family 2 subfamily C member 9): biochemical pActivity 4.8
- CYP2D6 (cytochrome P450 family 2 subfamily D member 6 (gene/pseudogene)): biochemical pActivity 4.6
- CYP3A4 (cytochrome P450 family 3 subfamily A member 4): biochemical pActivity 5.2
- KMT2A (lysine methyltransferase 2A): biochemical pActivity 4.68
- MAPT (microtubule associated protein tau): biochemical pActivity 4.85
- MEN1 (menin 1): biochemical pActivity 4.68
- MEX-5: biochemical pActivity 5.7
- NPC1 (NPC intracellular cholesterol transporter 1): biochemical pActivity 5.45
- RAB9A (RAB9A, member RAS oncogene family): biochemical pActivity 5.45
